Organism: Escherichia coli K-12
Source: Gene Ontology annotations
Aspect: molecular function
Evidence codes: IBA biological aspect of ancestor; IDA direct assay; IEA electronic annotation; IMP mutant phenotype

Genes annotated directly (2):
- gntK (D-gluconate kinase, thermostable): enables, IMP PMID:7815304; IDA PMID:8925917; IEA; IBA
- idnK (D-gluconate kinase, thermosensitive): enables, IDA PMID:3040894; IEA; IBA

GO term: gluconokinase activity
Catalysis of the reaction: D-gluconate + ATP = 6-phospho-D-gluconate + ADP + 2 H+.
Identifier: GO:0046316
Parent terms: is a kinase activity; is a phosphotransferase activity, alcohol group as acceptor
